Organism: Homo sapiens
Source: miEAA, miRTarBase mature

microRNAs (1):
- hsa-miR-484

microRNA set: EFNB3
